Organism: Mus musculus
Source: Gene Ontology annotations
Aspect: biological process
Evidence codes: IBA biological aspect of ancestor; IEA electronic annotation; IMP mutant phenotype; ISO sequence orthology; NAS non-traceable author statement

Genes annotated directly (11):
- Ppp1r13l (protein phosphatase 1, regulatory subunit 13 like): acts upstream of or within, IMP PMID:15661756
- Gsdma3 (gasdermin A3): acts upstream of or within, IMP PMID:12164921
- Dlx3 (distal-less homeobox 3): involved in, IMP PMID:18684741
- Ptch2 (patched 2): acts upstream of or within, IMP PMID:16914743
- Krt25 (keratin 25): involved in, IEA; ISO
- Krt14 (keratin 14): involved in, IEA; ISO
- Sox21 (SRY (sex determining region Y)-box 21): acts upstream of or within, IMP PMID:19470461
- Krt83 (keratin 83): involved in, ISO
- Mpzl3 (myelin protein zero-like 3): acts upstream of or within, IMP PMID:15482472
- Gprc5d (G protein-coupled receptor, family C, group 5, member D): involved in, NAS PMID:15086536
- Krt16 (keratin 16): involved in, IEA; ISO

Genes annotated directly: involved in, IBA (14):
Krtap4-22, Krtap4-23, Krtap4-26, Krtap4-24, Krtap4-21, Krtap4-8, Krtap4-6, Krtap4-25, Krtap31-3, Krtap4-20, Krtap4-9, Krtap9-5, Krtap4-27, Krtap4-2

Further genes annotated to more specific terms (98):
Acvr1b Alx4 Apc Apcdd1 Atp7a Bcl2 Cd109 Cdh3 Celsr1 Col6a1 Ctnnb1 Ctsl Dbi Dicer1 Dkk1 Dnase1l2 Dsc1 Dsg4 Eda Edar Edaradd Egfr Ercc2 Ext1 Farp2
Fgf10 Fgf7 Fgfr2 Foxe1 Foxi3 Foxn1 Foxq1 Fst Fuz Fzd3 Fzd6 Gli2 Gnas Gorab Hdac1 Hdac2 Hoxc13 Igfbp5 Inhba Intu Krt17 Krt27 Krt28 Krt71 Krtap21-1
Krtap6-2 Lama5 Lamc1 Ldb1 Ldb2 Lgr4 Lgr5 Lhx2 Lrig1 Lrp4 Myo5a Naglu Nf1 Ngfr Nom1 Notch1 Nsdhl Nsun2 Pdgfa Pias4 Pla2g10 Psen2 Pum2 Rbpj Rela
Rhbdf2 Runx1 Runx3 Sav1 Shh Smo Snai1 Sos1 Sostdc1 Sox18 Sox9 Tfap2c Tgfb2 Tmem79 Tnfrsf19 Trp63 Trpc4ap Trps1 Tspear Vangl2 Wnt10a Zdhhc21 Zmpste24

GO term: hair cycle
The cyclical phases of growth (anagen), regression (catagen), quiescence (telogen), and shedding (exogen) in the life of a hair; one of the collection or mass of filaments growing from the skin of an animal, and forming a covering for a part of the head or for any part or the whole of the body.
Identifier: GO:0042633
Parent terms: is a molting cycle
Child terms with annotated genes: hair cycle process (102)
